Set: regulation of stem cell differentiation
Species: Homo sapiens
Database: Harmonizome dataset GO Biological Process Annotations 2023
Description: Any process that modulates the frequency, rate or extent of stem cell differentiation. (Gene Ontology, GO_2000736)
Link: http://amigo.geneontology.org/amigo/term/GO_2000736
Set type: biological process
Association: gene-biological process associations from curated gene annotations
Measurement: association by literature curation

Genes (46):
- ABL1 (ABL proto-oncogene 1, non-receptor tyrosine kinase)
- BMPR1A (bone morphogenetic protein receptor type 1A)
- CHD3 (chromodomain helicase DNA binding protein 3)
- CHD4 (chromodomain helicase DNA binding protein 4)
- EIF2AK2 (eukaryotic translation initiation factor 2 alpha kinase 2)
- ESRRB (estrogen related receptor beta)
- GATAD2A (GATA zinc finger domain containing 2A)
- GATAD2B (GATA zinc finger domain containing 2B)
- GDNF (glial cell derived neurotrophic factor)
- HDAC1 (histone deacetylase 1)
- HDAC2 (histone deacetylase 2)
- HES1 (hes family bHLH transcription factor 1)
- HES5 (hes family bHLH transcription factor 5)
- HNRNPU (heterogeneous nuclear ribonucleoprotein U)
- HOXB4 (homeobox B4)
- ITCH (itchy E3 ubiquitin protein ligase)
- JAG1 (jagged canonical Notch ligand 1)
- KAT5 (lysine acetyltransferase 5)
- MBD3 (methyl-CpG binding domain protein 3)
- METTL3 (methyltransferase 3, N6-adenosine-methyltransferase complex catalytic subunit)
- MTA1 (metastasis associated 1)
- MTA2 (metastasis associated 1 family member 2)
- MTA3 (metastasis associated 1 family member 3)
- MTCH2 (mitochondrial carrier 2)
- NELFB (negative elongation factor complex member B)
- NOTCH1 (notch receptor 1)
- NSUN2 (NOP2/Sun RNA methyltransferase 2)
- NUDT21 (nudix hydrolase 21)
- OCIAD1 (OCIA domain containing 1)
- OSM (oncostatin M)
- PDGFRA (platelet derived growth factor receptor alpha)
- PRKDC (protein kinase, DNA-activated, catalytic subunit)
- PTN (pleiotrophin)
- PUS7 (pseudouridine synthase 7)
- RBBP4 (RB binding protein 4, chromatin remodeling factor)
- RBBP7 (RB binding protein 7, chromatin remodeling factor)
- RBM24 (RNA binding motif protein 24)
- SETD1A (SET domain containing 1A, histone lysine methyltransferase)
- SIRT6 (sirtuin 6)
- SLC4A11 (solute carrier family 4 member 11)
- SMYD5 (SMYD family member 5)
- SP7 (Sp7 transcription factor)
- TACSTD2 (tumor associated calcium signal transducer 2)
- TCF15 (transcription factor 15)
- YTHDF2 (YTH N6-methyladenosine RNA binding protein F2)
- ZFP36L2 (ZFP36 like 2 zinc finger CCCH-type)
